# tRNA metabolic process (GO:0006399)

Organism: Saccharomyces cerevisiae
Source: YeastEnrichr library GO Biological Process 2018
Set type: genes annotated to a Gene Ontology biological process

Genes (20):
- CEG1 (mRNA guanylyltransferase)
- DTD1 (D-tyrosyl-tRNA(Tyr) deacylase)
- LHP1 (tRNA maturation protein LHP1)
- MSY1 (tyrosine--tRNA ligase MSY1)
- POP1 (ribonuclease P/MRP protein subunit POP1)
- POP3 (Pop3p)
- POP4 (RNase P/RNase MRP complex subunit)
- POP5 (RNA-binding protein POP5)
- POP6 (ribonuclease P/MRP protein subunit POP6)
- POP7 (ribonuclease P/MRP protein subunit POP7)
- POP8 (ribonuclease P)
- PTA1 (RNA-processing protein PTA1)
- RPP1 (RNA-binding RNA processing protein RPP1)
- RPR2 (ribonuclease P protein subunit RPR2)
- SEN1 (DNA/RNA helicase SEN1)
- SMM1 (tRNA-dihydrouridine(20) synthase (NAD(+)))
- SNM1 (Snm1p)
- SWM2 (Swm2p)
- TGS1 (RNA methyltransferase)
- THG1 (tRNA guanylyltransferase)
